# ZNF324 (zinc finger protein 324)

Organism: Homo sapiens
Source: ChEA3 tissue library, cervix
Content: genes co-expressed with the factor in samples of this tissue

Co-expressed genes (300):
ZNF446 MPP3 DRG2 MYO19 RP11-506H20.2 SMG1P3 DGCR6 MDN1 ZZEF1 UBR4 TOP3A SARM1 ACACA KCNK5 AL356585.1 AL356585.2 NUP98 RP11-39E3.5 STAG3L5P DPH7 SMG1P4 PDCD11 MGA TUBB4BP2 RP11-451F14.1
POLR3A MARCKSL1P1 SMG1P2 ANAPC1 DZIP1L ZXDC SMYD4 VTI1BP4 MACF1 VN2R10P SPTBN1 HUWE1 TMEM234 TRMU WEE1 RBM15 RP11-680L20.1 RBM22P4 RP11-39E3.4 SMG1P5 TYSND1 EPPK1 SMG1 ZFYVE27 ZBTB8OSP1
LRRC37A4P NF1 WDR33 SH3GLB2 MEGF11 RP11-75A9.3 UTP20 RP11-173G21.1 SLC25A6P3 TAS2R30 THADA HSD17B1 PHLPP2 KANSL1 EIF3FP1 LRRC41 RTL10 HERC2 POM121L14P AP004290.1 CNNM1 KIAA1671 TNPO1P1 MZF1 MARCHF6
GAPDHP51 RP11-214J9.1 RANBP17 BIRC6 RP11-452G18.1 RIF1 RP11-56B16.1 ESYT3 PCNX1 ALMS1 STAG3L3 KANSL2 CPLANE1 RP11-176H8.1 ATR WASH6P TYRO3P CLASP2 EIF4A2 PHB1P12 TAF1D CICP5 GNL3L RYKP1 VPS13C
DGCR8 CEP192 ME3 RP11-193I22.2 HERC1 POLG HECTD4 ARHGEF4 MICAL3 TICRR CHCHD4P5 ATAD3B B4GALNT2 CABIN1 LDLR RNF138P1 IQGAP1 OR7E100P HERC2P3 CHD6 ARHGEF28 RP11-210K20.6 RP11-491H9.3 FAM156A HEMK1
FBXO46 CC2D1B TMEM44 TRMT2A WASH5P TBC1D10C HERC2P9 C22orf15 RP11-436M15.1 SPTBN2 SPG11 PNPLA3 KDM6A RP11-508N12.3 CEP72 VPS13D PPP1R1AP1 ZNF500 EZH1 AKR7A2P1 INSR LBHD1 RP11-139E19.2 ACAP1 MED17
CARS1 INTS4 RNF207 HPS4 RP11-603K19.1 TIGD1 PPM1L NADSYN1 PHKG1P2 GPR179 ZNF195 GPR135 POLA1 PRKDC ZNF335 SMG1P1 GSTM3P2 PDHA1P1 ATRIP POLL AC005042.2 TRIM27 LTO1 SF3B3 RP11-205A8.3
ZNF7 AHCTF1 CENPP MMS19 MST1 MTHFR AARS2 ENOSF1 RP11-1174L13.2 ABT1P1 USP43 PDE10A NFX1 NAA25 DDX11 OR13K1P TTC19 ARHGEF17 SZT2 PGAM1P11 RP11-700F16.2 EXTL1 RCC2P4 CHD2 TAS2R19
SPTAN1 KNOP1P2 TANC1 UBR2 GGT1 DDX31 SPIN3 LDHAL6B CCNJP2 SRD5A1 USP9X RP5-979D14.1 RP11-343C2.10 TFRC RAB5CP1 CARNS1 CACNB1 AP000769.1 SPICE1 MTHFD1P1 GAPDHP39 BTF3P12 TAS2R15P SDHCP3 P2RX6
DYNC1H1 RP11-107K17.2 RAD51AP1P1 TACC2 SLC43A2 NR2C2 RP11-801G16.2 WDR27 TAS2R18P RP11-420K10.1 SLC46A1 LIG3 LRSAM1 EIF5P2 EIF4A1 POLR1A AC018463.4 AC093838.4 INTU RPL31P58 HIF1AN YAF2 NCR3LG1 KHNYN EIF4A1P8
RP4-728D4.3 STAG3L2 MTO1 CHRD RP11-241J12.3 ZNF324B ATAD1 SMG1P7 YY1P1 TRA2B IRGQ RP11-974F13.5 KRT8P39 NANOGP1 PRDX2P3 CCDC14 ZCCHC8 PRMT1P1 RP11-445J14.1 MUS81 RPL7L1P2 SDHAP2 FANCB RIMBP3 LZTR1
DLG5 CTC-250P20.1 ASXL1 PPRC1 DDX18P1 TAS2R31 VPS26BP1 CTD-2566J3.2 THOC5 RP11-592P9.3 GTPBP2 RP11-556O9.4 TPST2P1 RP11-98J23.1 RP11-483M24.2 POTEC RP11-317F20.2 POU6F2 CTD-2522E6.4 DUTP7 TRIO EXOSC2 SLC38A1 SEC13P1 SYT17
